Organism: Homo sapiens
Source: ChEA3 tissue library, upper GI
Content: genes co-expressed with the factor in samples of this tissue

Co-expressed genes (300):
MEPCE, DNAJC5, CCDC85C, ILRUN, KLF13, TRIM25, PLXNA1, ELF4, ERF, MAPKAPK2, MICALL1, ZC3HAV1, ATP2A2, LLGL1, FURIN, RPS4XP22, NACC1, EIF4G2, RP11-497H16.8, SRXN1, PCNX3, MGAT5, DAG1, TMEM250, TBC1D16,
RPS6KA4, ANKRD52, EIF4A1, ADAM15, SH3BP4, CEP170B, BLTP2, SECTM1, KLHL11, KBTBD4, SHKBP1, VAC14, JADE2, CTSD, MGAT4B, RPL6P27, ADGRG1, DENND11, AP1G1, PLEKHB2, ZMYND19, SLFN5, EFHD2, TTLL12, IFNLR1,
USP22, XPO5, RPS6KA1, GAS2L1, SLC45A3, PRRC2B, GFI1, ASAP2, ZNF768, SRP68, RP11-665C16.9, MMP14, RPL23A, UNC119B, TMPRSS6, ENTPD7, DIAPH1, DAB2IP, CHMP4B, DOLK, PGAM5, MAVS, OTULIN, EIF4G1, SRC,
SEPTIN9, ADIPOR2, TNFRSF10B, HPS6, FLII, HCFC1, H2AC7, SEC16A, HNRNPLP2, MYH9, RXRA, RP11-343C2.11, ARHGEF37, EWSR1, UQCRFS1P1, NCR3LG1, HTATIP2, PPP6R1, TRIM47, IGFBP6, DPP7, IGF2R, PSD4, CMTM4, FOSL2,
TXNDC11, CCNE1, EIF4EBP2, NHSL3, SLC6A6, SDC4, POLR2A, TRAF3, SYPL2, RP5-875O13.7, CABLES2, ZC3H4, ITGA3, EEF1A1P5, RPN1, TBC1D13, EIF3B, ZIC2, ARHGEF34P, G6PD, MGAT1, CASTOR2, STIMATE, MAST3, OSMR,
FRG1FP, ARPC1B, TGFB1, TMC5, RP3-468K18.7, TPSB2, PSPH, MAPK13, SACK1H, UBAP2L, SLC2A3P1, SPPL2B, STK16, NLRC5, MFN2, VDR, ITGB4, AP2B1, FAM53A, SBNO2, CEACAM3, ATP1A1, SLC25A1P5, GNB1, ABC13-47488600E17.1,
CAPN1, GGT1, TPD52L2, ANXA11, AEN, SYCE1, RP11-557J10.3, EPAS1, TXNRD1, YBX1, HIRA, KREMEN1, KLF10, NDOR1, FASN, P4HB, DKC1, TP53INP2, ARHGAP23, RP11-259G18.1, TAPBP, AKT1, TGFA, CTC-429P9.4, AC027612.4,
RP11-198M15.1, GYS1, CCDC71, RP11-341D18.5, LAMP1, KCTD10, ATP5F1AP2, GATA2, NPLOC4, NUDT19P5, MSN, ZBTB33, PODXL, IGHV3OR16-13, PBX2P1, ACTN4, ZNF209P, SOWAHB, LONRF2P2, NFE2L1, LGALS3BP, GTF2IP3, CTB-187L3.1, KCTD5, IQGAP1,
EZR, RP1-47A17.1, OAS3, TMEM181, SSTR1, AC005795.1, VSIG8, INAVA, SEC61A1, CAP1, TSSK5P, SH3GL1, CDC42BPB, QSOX1, STAT3, DDX39B, DPH3P1, DDR1, FLNB, FARP2, LRP10, DNASE1L1, ITGA6, PLEC, C2orf42,
MCL1, LTBR, MAT2A, RPL7A, MAFK, SLC36A1, MYC, PTPRF, TMEM94, HELZ2, KIF1C, BNIP3P11, SLC20A2, FPGS, RP11-500M8.7, EEF2, MTA2, TP53TG5, DLST, IRAK1, INSL3, EDEM1, BCL9L, GALNT2, RP11-577H5.5,
EPSTI1, B4GALT5, EIF2AK2, CYB561D1, HNRNPMP1, SLC38A10, PRDM4, GARS1, RPL4, TSSK6, SMG5, TAP2, ARF3, TGFBRAP1, ITGB3, GPR107, CH17-60O17.7, ZYX, HTT, RP11-550F7.1, AGRN, ITGB6, RAPGEF1, RP11-262H14.5, CTSZ,
VPS18, ULBP3, PDIA3, RP11-51L5.7, HS6ST1P1, TATDN2P2, GJD3, RP13-383K5.4, TRMT2B, JAG1, CARMIL1, YWHAG, MYRIP, ETF1, TRIM14, ACTN1, MOGS, TAGLN2, SPATA31H1, HMGN2P3, SENP3, BIRC3, PKM, LMNA, KCNJ5-AS1

Transcription factor: MAFG (MAF bZIP transcription factor G)
